Compound: L-694,247
Species: Homo sapiens
Database: Probes & Drugs

Targets (16):
- CYP1A2 (cytochrome P450 family 1 subfamily A member 2): biochemical pActivity 7.5
- CYP2C19 (cytochrome P450 family 2 subfamily C member 19): biochemical pActivity 4.8
- CYP2C9 (cytochrome P450 family 2 subfamily C member 9): biochemical pActivity 4.5
- CYP2D6 (cytochrome P450 family 2 subfamily D member 6 (gene/pseudogene)): biochemical pActivity 6.9
- CYP3A4 (cytochrome P450 family 3 subfamily A member 4): biochemical pActivity 4.8
- HPGD (15-hydroxyprostaglandin dehydrogenase): biochemical pActivity 4.55
- HTR1A (5-hydroxytryptamine receptor 1A): agonist; biochemical pActivity 9.3
- HTR1B (5-hydroxytryptamine receptor 1B): agonist; biochemical pActivity 9.2
- HTR1D (5-hydroxytryptamine receptor 1D): agonist; biochemical pActivity 9.0
- HTR2A (5-hydroxytryptamine receptor 2A): biochemical pActivity 6.5
- HTR2B (5-hydroxytryptamine receptor 2B): biochemical pActivity 6.5
- HTR2C (5-hydroxytryptamine receptor 2C): biochemical pActivity 6.5
- KDM4E (lysine demethylase 4E): biochemical pActivity 4.53
- LEF: biochemical pActivity 4.9
- LMNA (lamin A/C): biochemical pActivity 6.0
- MAPT (microtubule associated protein tau): biochemical pActivity 4.93
